Structure: intervertebral joint
Species: Mus musculus
Database: Alliance of Genome Resources curated wild-type expression
Identifier: EMAPA:36913
Parent terms: is a skeletal joint; part of axial skeleton
Child terms with annotated genes: intervertebral disc (235)
Aspect: anatomical structure

Genes expressed here (2):
- Col2a1 (collagen, type II, alpha 1): (TS24, RNA in situ) PMID:9426396
- Col9a1 (collagen, type IX, alpha 1): (TS24, RNA in situ) PMID:9426396

Further genes annotated to more specific terms (234):
Parp9, Krt19, Chad, Emilin3, Bmper, Hspg2, Nxpe2, Chrdl2, Snx3, Ppp1r14b, Sdc2, Cxcr2, Trmt1l, Pxylp1, Fbn2, Fhod3, Sdcbp, Mtdh, Ackr4, Col6a1, Iqgap2, Vwa1, Fap, Htra1, Plin3,
Hmgcr, Fkbp9, Itgae, Bdp1, Hs3st3a1, Col6a2, Aspa, Ppib, Gdf5, Tle1, Prkd3, Il17d, Frk, Ifrd2, Thbd, Nutf2, Polr2l, Etl4, Adk, Mtss2, Anxa8, Gapvd1, Aqp1, Ptgs1, Trps1,
Krt7, Ppp2r1a, Paics, Krt4, Sdc4, Nat1, Slc25a39, Apod, Cdh2, Atxn1, Lsm11, Foxo1, Pin1, Mgst1, Ribc2, Ndnf, Nop53, Msrb3, Rufy2, Fam91a1, Rheb, Nipal3, Abtb1, Gstm5, Cd9,
B3gnt8, Odr4, Fgfrl1, Myc, Tgfbi, Pklr, Tecr, Amdhd2, Shc1, Cyp3a11, Hyi, Psmb2, Col12a1, Ppp1r1b, H2-T22, Mest, Serpina1e, Aqp5, Serpina1b, Ca12, Col10a1, Pigo, Shc3, Wnk1, Noc3l,
H13, C1qtnf3, Fn1, Bnc2, Gpc6, Sox9, Eya2, Adamtsl2, T, Gas1, Mtmr7, Pcca, Ak2, Fjx1, Bgn, Scn8a, Stc1, Wdpcp, Pgk1, Tle3, Gpx7, Olfm1, Dap, Col6a3, Amelx,
Dscam, Ca3, Slc9d1, Tpi1, Dlk1, Bmpr1a, Cd164, Mical3, Shmt2, Adhfe1, Mkx, Pax9, Anxa3, Dlk2, Adamtsl5, Ccl2, Nyap1, Capns1, Eva1b, Mtus2, Map3k5, Eif2b1, Shc4, Vill, Zbtb22,
Tgfb3, Fgf18, Olfml2b, Kdm5b, Loxl3, Cngb1, Pax1, Shc2, Atp7b, Acyp2, Gpd2, Srpx, Fbn1, Gcnt1, Gli3, Mir467b, Klk10, Gstm1, Nap1l1, Trpv4, Plod1, Shh, Pamr1, Fig4, Elmo3,
Ppp1r3b, Ccdc66, S100b, Whrn, Rbp4, Sostdc1, Atp6v1b1, Slc35e3, Ttc3, Atp5mf, Tnmd, Ano5, Clec3a, Tgfbr2, Adgrg6, Dpp6, Fosl2, Cdon, Cd109, Fam180a, Pgap4, Slc2a1, Pkd1, Gpc1, Fkbp10,
H2-T10, Nat2, Dpyd, Alcam, Hmgb1, Dner, Dpt, A530020G20Rik, Slc12a2, Bkgd, Kbtbd4, Ogn, Cav1, Bmp3, Rbm48, Stat4, Dusp1, Arf4, Parp8, Fdft1, Gask1b, Mc1r, Ager, Scd3, Matn3,
Tubb6, Tacc3, Grb14, Me2, Col1a1, Hsp90b1, Rpl14, Atp11a, Chrd
